Organism: Homo sapiens
Source: miEAA, miRTarBase mature

microRNAs (5):
hsa-miR-4655-5p, hsa-miR-6762-5p, hsa-miR-6784-5p, hsa-miR-6845-5p, hsa-miR-7109-3p

microRNA set: TMEM179
